Phenotype: Polydactyly affecting the 3rd finger
Species: Homo sapiens
Database: Human Phenotype Ontology gene annotations
Identifier: HP:0009958
Synonyms: Extra middle finger
Parent terms: is a Abnormal 3rd finger morphology; is a Mesoaxial hand polydactyly
Child terms with annotated genes: Duplication of phalanx of 3rd finger (3)

Genes with this phenotype in their diseases (1):
- GLI3 (GLI family zinc finger 3): Pallister-Hall syndrome (ORPHA:672, frequent)

Further genes annotated to more specific terms (3):
- CHSY1 (chondroitin sulfate synthase 1)
- FGFR2 (fibroblast growth factor receptor 2)
- TWIST1 (twist family bHLH transcription factor 1)
